# Hyperlipoproteinemia type 3

Organism: Homo sapiens
Source: Enrichr library Rare Diseases AutoRIF Gene Lists
Set type: genes associated with a disease
Resource: https://amp.pharm.mssm.edu/geneshot/

Genes (105):
ABCA1, ABCG1, ABCG5, ACE, AGA, AMT, ANGPTL3, APOA1, APOA5, APOB, APOBEC1, APOC1, APOC2, APOC3, APOE, BAD, BID, C2, C3, C4B, C5, C7, CA2, CAD, CAPS,
CCL2, CCL4, CCS, CD14, CD36, CD4, CD40, CD63, CD68, CETP, CRP, CYP7A1, DBP, DGAT1, EGF, F2, FAS, FH, FURIN, GALT, GPIHBP1, GPT, HBA1, HP, ICAM1,
ITCH, KIT, LAT, LCAT, LDLR, LDLRAP1, LIPA, LIPC, LIPG, LMF1, LPA, LPL, LPO, LRP1, MAK, MAL, MARCO, MED1, MICA, MIP, MMP9, MOK, MTHFR, NOS2, NOS3,
NOTO, PAM, PCSK9, PGF, PIP, PLTP, POMC, PON1, PTS, REN, RHO, SCARB1, SELE, SLCO1B1, SORL1, SP1, SREBF1, SST, STAP1, TAT, TERT, TF, TG, TLE5, TNF,
TRH, TTPA, TYR, UBC, VLDLR
